GO term: negative regulation of sodium ion import across plasma membrane
Species: Rattus norvegicus
Database: Gene Ontology annotations
Description: Any process that stops, prevents or reduces the frequency, rate or extent of sodium ion import across the plasma membrane.
Identifier: GO:1903783
Synonyms: down regulation of sodium ion import across plasma membrane; down-regulation of sodium ion import across plasma membrane; downregulation of sodium ion import across plasma membrane
Parent terms: is a negative regulation of sodium ion transmembrane transport; is a regulation of sodium ion import across plasma membrane
Regulates: negatively regulates sodium ion import across plasma membrane
Aspect: biological process
Evidence codes: IEA electronic annotation; IMP mutant phenotype; ISO sequence orthology

Genes annotated directly (6):
- Drd3 (dopamine receptor D3): involved in, IMP PMID:15265811
- Mir24-1 (microRNA 24-1): involved in, ISO
- Mir24-2 (microRNA 24-2): involved in, ISO
- Mir448 (microRNA 448): acts upstream of, ISO
- Nedd4l (NEDD4 like E3 ubiquitin protein ligase): involved in, IEA; ISO
- Pcsk9 (proprotein convertase subtilisin/kexin type 9): involved in, IEA; ISO
